Sm-like protein family complex
Arabidopsis thaliana, Gene Ontology annotations

A protein complex containing members of the Like-Sm family of proteins, which includes both the Sm proteins and the Lsm proteins, and which generally form hexameric or heptameric ring structures which bind to RNA. While some of these ring complexes may form independently of RNA, many only form in association with their target RNA. In addition to Lsm-family proteins, many of these complexes contain additional protein members. Members of this family of complexes include the snRNPs which comprise the majority of the spliceosome. Others are involved in the 5' to 3' degradation pathways of mRNAs in the cytoplasm and of unspliced transcripts in the nucleus, as well as other diverse roles.

Identifier: GO:0120114
Parent terms: is a protein-containing complex
Child terms with annotated genes: small nuclear ribonucleoprotein complex (93); SMN complex (6); pICln-Sm protein complex (7); SMN-Sm protein complex (12); Lsm2-8 complex (9); Lsm1-7-Pat1 complex (13)
Aspect: cellular component
Evidence codes: IEA electronic annotation

Genes annotated directly (2):
- AT2G14285 (Small nuclear ribonucleoprotein family protein): part of, IEA
- RUXF (small nuclear ribonucleoprotein F): part of, IEA

Further genes annotated to more specific terms (104):
AT1G03140, AT1G06960, AT1G07170, AT1G14640, AT1G14650, AT1G15470, AT1G18050, AT1G20580, AT1G28060, AT1G52730, AT1G54385, AT1G54590, AT1G66510, AT1G70400, AT1G79090, AT2G04435, AT2G05720, AT2G18740, AT2G30000, AT2G32600, AT2G42510, AT2G43370, AT2G43770, AT2G43960, AT2G47640,
AT3G03970, AT3G07590, AT3G10845, AT3G11500, AT3G15610, AT3G22270, AT3G23325, AT3G24730, AT3G27600, AT3G47120, AT3G48835, AT3G48840, AT3G49130, AT3G55930, AT3G56790, AT3G62840, AT4G02840, AT4G03120, AT4G07135, AT4G14342, AT4G14990, AT4G16200, AT4G21660, AT4G30330, AT4G38780,
AT5G06520, AT5G09065, AT5G09390, AT5G12280, AT5G13310, AT5G13970, AT5G17440, AT5G19350, AT5G20160, AT5G25230, AT5G44500, AT5G51410, AT5G62290, AT5G64270, ATO, DOT2, ELF9, emb1220, emb1644, EMB2770, EMB2816, LIS, LSM1A, LSM1B, LSM2,
LSM3A, LSM3B, LSM6A, LSM6B, LSM8, MEE5, PRP39, PRP39-2, PRP40A, PRP40B, SAD1, SAP130a, SAP130b, smB, SmD3, SNRNP-G, SUS2, U1-70K, U1A, U2.17, U2.4, U2.6, U2A', U2B'', U5.10,
U6-29, U6acat, UNE6, YLS8
